# oxidoreductase activity, acting on NAD(P)H

Organism: Danio rerio
Source: Gene Ontology annotations
Aspect: molecular function
Evidence codes: IBA biological aspect of ancestor; IEA electronic annotation

Catalysis of an oxidation-reduction (redox) reaction in which NADH or NADPH acts as a hydrogen or electron donor and reduces a hydrogen or electron acceptor.

Genes annotated directly (4):
- aifm4 (apoptosis inducing factor mitochondria associated 4): enables, IBA
- ndor1 (NADPH dependent diflavin oxidoreductase 1): enables, IEA
- ndufs8b (NADH:ubiquinone oxidoreductase core subunit S8b): enables, IEA
- ndufs2 (NADH:ubiquinone oxidoreductase core subunit S2): enables, IEA

Further genes annotated to more specific terms (19):
- duox (dual oxidase)
- si:dkey-239i20.2 (si:dkey-239i20.2)
- mt-nd3 (NADH dehydrogenase 3, mitochondrial)
- cyb5r4 (cytochrome b5 reductase 4)
- mt-nd4 (NADH dehydrogenase 4, mitochondrial)
- aifm1 (apoptosis inducing factor mitochondria associated 1)
- mt-nd1 (NADH dehydrogenase 1, mitochondrial)
- mical1 (microtubule associated monooxygenase, calponin and LIM domain containing 1)
- pyroxd1 (pyridine nucleotide-disulphide oxidoreductase domain 1)
- nox5 (NADPH oxidase, EF-hand calcium binding domain 5)
- cryz (crystallin, zeta (quinone reductase))
- porb (P450 (cytochrome) oxidoreductase b)
- mt-nd5 (NADH dehydrogenase 5, mitochondrial)
- cyb5r2 (cytochrome b5 reductase 2)
- mt-nd2 (NADH dehydrogenase 2, mitochondrial)
- ndufs7 (NADH:ubiquinone oxidoreductase core subunit S7)
- nox4 (NADPH oxidase 4)
- vat1 (vesicle amine transport 1)
- nqo1 (NAD(P)H dehydrogenase, quinone 1)

Identifier: GO:0016651
Parent terms: is a oxidoreductase activity
Child terms with annotated genes: NADH dehydrogenase activity (10); NADPH dehydrogenase activity (3); oxidoreductase activity, acting on NAD(P)H, heme protein as acceptor (4); oxidoreductase activity, acting on NAD(P)H, quinone or similar compound as acceptor (11); oxidoreductase activity, acting on NAD(P)H, oxygen as acceptor (7)
